Organism: Homo sapiens
Source: miEAA, NPInter mature

microRNAs (29):
hsa-miR-126-3p, hsa-miR-1288-3p, hsa-miR-149-3p, hsa-miR-151a-3p, hsa-miR-187-3p, hsa-miR-195-3p, hsa-miR-2116-3p, hsa-miR-221-3p, hsa-miR-222-3p, hsa-miR-26a-1-3p, hsa-miR-26a-2-3p, hsa-miR-3121-3p, hsa-miR-3126-3p, hsa-miR-3128, hsa-miR-3163, hsa-miR-374a-3p, hsa-miR-376a-5p, hsa-miR-4272, hsa-miR-4282, hsa-miR-513a-3p, hsa-miR-544a, hsa-miR-548v, hsa-miR-576-3p, hsa-miR-590-3p, hsa-miR-596,
hsa-miR-607, hsa-miR-630, hsa-miR-656-3p, hsa-miR-944

microRNA set: XIRP2
